dTTP biosynthetic process
Mus musculus, Gene Ontology annotations

The chemical reactions and pathways resulting in the formation of dTTP, deoxyribosylthymine triphosphate.

Identifier: GO:0006235
Synonyms: dTTP anabolism; dTTP biosynthesis; dTTP formation; dTTP synthesis
Parent terms: is a deoxyribonucleoside triphosphate biosynthetic process; is a pyrimidine deoxyribonucleoside triphosphate biosynthetic process; is a pyrimidine deoxyribonucleotide biosynthetic process; is a dTTP metabolic process
Aspect: biological process
Evidence codes: IBA biological aspect of ancestor; IEA electronic annotation; IMP mutant phenotype; ISO sequence orthology; ISS sequence or structural similarity

Genes annotated directly (5):
- Cmpk2 (cytidine/uridine monophosphate kinase 2): involved in, IBA
- Dtymk (deoxythymidylate kinase): involved in, IBA; IEA; ISO
- Nme3 (NME/NM23 nucleoside diphosphate kinase 3): involved in, ISS; IEA; ISO
- Tbpl1 (TATA box binding protein-like 1): acts upstream of or within, IMP PMID:11861477
- Tyms (thymidylate synthase): involved in, IEA
